Organism: Drosophila melanogaster
Source: FlyEnrichr library GO Cellular Component 2018
Set type: genes annotated to a Gene Ontology cellular component

Genes (12):
Cyt-c1, Cyt-c1L, UQCR-6, UQCR-14L, RFeSP, UQCR-C2, UQCR-C1, UQCR-11L, ox, UQCR-11, UQCR-Q, UQCR-14

Gene list: mitochondrial respiratory chain complex III (GO:0005750)
